negative regulation of glucagon secretion (GO:0070093)
Homo sapiens, miEAA, GO Annotations indirect mature

microRNAs (1):
hsa-miR-142-3p
